GO term: glutamate-tRNA ligase activity
Species: Nakaseomyces glabratus CBS 138
Database: Gene Ontology annotations
Description: Catalysis of the reaction: ATP + L-glutamate + tRNA(Glu) = AMP + diphosphate + L-glutamyl-tRNA(Glu).
Identifier: GO:0004818
Synonyms: glutamyl-tRNA synthetase activity
Parent terms: is a aminoacyl-tRNA ligase activity
Aspect: molecular function
Evidence codes: IEA electronic annotation

Genes annotated directly (2):
- CAGL0F01133g: enables, IEA
- CAGL0C01947g: enables, IEA
